Gene set: SERPINB2
Species: Homo sapiens
Database: Enrichr library BioPlex 2017
Set type: proteins that physically interact with the named protein or belong to its complex
Resource: http://bioplex.hms.harvard.edu/

Genes (46):
- KLC2 (kinesin light chain 2)
- ARHGAP35 (Rho GTPase activating protein 35)
- GPATCH2L (G-patch domain containing 2 like)
- DDX42 (DEAD-box helicase 42)
- RSPRY1 (ring finger and SPRY domain containing 1)
- PLAT (plasminogen activator, tissue type)
- MMAB (metabolism of cobalamin associated B)
- TAB1 (TGF-beta activated kinase 1 (MAP3K7) binding protein 1)
- CCNYL1 (cyclin Y like 1)
- TAF5L (TATA-box binding protein associated factor 5 like)
- TAF5 (TATA-box binding protein associated factor 5)
- PI4KA (phosphatidylinositol 4-kinase alpha)
- IFT70A (intraflagellar transport 70A)
- SELENOO (selenoprotein O)
- NUP214 (nucleoporin 214)
- DNAJC13 (DnaJ heat shock protein family (Hsp40) member C13)
- TBL1X (transducin beta like 1 X-linked)
- SPICE1 (spindle and centriole associated protein 1)
- FCF1 (FCF1 rRNA-processing protein)
- DIS3 (DIS3 exosome endoribonuclease and 3'-5' exoribonuclease)
- GDF5 (growth differentiation factor 5)
- LPP (LIM domain containing preferred translocation partner in lipoma)
- KHDC4 (KH domain containing 4, pre-mRNA splicing factor)
- OSBP (oxysterol binding protein)
- KDM3B (lysine demethylase 3B)
- SYAP1 (synapse associated protein 1)
- YES1 (YES proto-oncogene 1, Src family tyrosine kinase)
- MAP2K2 (mitogen-activated protein kinase kinase 2)
- PPP1R12A (protein phosphatase 1 regulatory subunit 12A)
- KIR3DS1 (killer cell immunoglobulin like receptor, three Ig domains and short cytoplasmic tail 1)
- CA8 (carbonic anhydrase 8 (inactive))
- CCDC51 (coiled-coil domain containing 51)
- PPFIA1 (PPFI scaffold protein A1)
- EEA1 (early endosome antigen 1)
- CFAP298 (cilia and flagella associated protein 298)
- RALGAPB (Ral GTPase activating protein non-catalytic subunit beta)
- FKBP15 (FKBP prolyl isomerase family member 15)
- ASPSCR1 (ASPSCR1 tether for SLC2A4, UBX domain containing)
- VAV1 (vav guanine nucleotide exchange factor 1)
- HDLBP (high density lipoprotein binding protein)
- RBM24 (RNA binding motif protein 24)
- PTK2 (protein tyrosine kinase 2)
- IFT74 (intraflagellar transport 74)
- IFT81 (intraflagellar transport 81)
- RAPGEF6 (Rap guanine nucleotide exchange factor 6)
- DDX19B (DEAD-box helicase 19B)
